microRNA set: regulation of epithelial to mesenchymal transition
Species: Homo sapiens
Database: miEAA, miRPathDB GO Biological process mature

microRNAs (41):
hsa-miR-128-3p hsa-miR-130a-3p hsa-miR-144-3p hsa-miR-145-5p hsa-miR-146a-5p hsa-miR-153-3p hsa-miR-185-5p hsa-miR-187-3p hsa-miR-18a-5p hsa-miR-199a-5p hsa-miR-200a-3p hsa-miR-200a-5p hsa-miR-200b-3p hsa-miR-200c-3p hsa-miR-203a-3p hsa-miR-204-5p hsa-miR-205-5p hsa-miR-21-5p hsa-miR-214-3p hsa-miR-22-3p hsa-miR-26a-5p hsa-miR-29a-3p hsa-miR-29b-1-5p hsa-miR-29b-3p hsa-miR-34a-3p
hsa-miR-34a-5p hsa-miR-34b-5p hsa-miR-34c-3p hsa-miR-34c-5p hsa-miR-376a-5p hsa-miR-449a hsa-miR-452-5p hsa-miR-4667-5p hsa-miR-4700-5p hsa-miR-5003-5p hsa-miR-574-3p hsa-miR-590-5p hsa-miR-6740-5p hsa-miR-6761-3p hsa-miR-8089 hsa-miR-98-3p
